Organism: Mus musculus
Source: Mouse Genome Informatics, Mammalian Phenotype annotations of single-gene genotypes

Genes whose perturbation gives this phenotype (14):
- Cav1 (caveolin 1, caveolae protein): Cav1<tm1Mls>/Cav1<tm1Mls> PMID:14690422; Cav1<tm1Krc>/Cav1<tm1Krc> PMID:12177436
- Nppa (natriuretic peptide type A): Nppa<tm1Unc>/Nppa<tm1Unc> PMID:10330043
- Erg (ETS transcription factor): Erg<tm1.1Path>/Erg<tm1.1Path> PMID:25062690
- S100a1 (S100 calcium binding protein A1): S100a1<tm1Jhh>/S100a1<tm1Jhh> PMID:25395393
- Vip (vasoactive intestinal polypeptide): Vip<tm1Clw>/Vip<tm1Clw> PMID:17309917
- Bmpr2 (bone morphogenetic protein receptor type 2): Bmpr2<tm1Kmi>/Bmpr2<+> PMID:15286002; Bmpr2<tm1Kmi>/Bmpr2<+> PMID:16027259; Bmpr2<tm1Mmue>/Bmpr2<+> PMID:26076038
- Ada (adenosine deaminase): Ada<tm1Mw>/Ada<tm1Mw> PMID:23855769
- Vhl (von Hippel-Lindau tumor suppressor): Vhl<tm1Mcs>/Vhl<tm1Mcs> PMID:17992257
- Lmna (lamin A): Lmna<tm2Stw>/Lmna<tm2Stw> PMID:12748643
- Nos3 (nitric oxide synthase 3, endothelial cell): Nos3<tm1Plh>/Nos3<tm1Plh> PMID:9201025
- Atp13a3 (ATPase type 13A3): Atp13a3<em2H>/Atp13a3<+> PMID:38626311
- Adora2a (adenosine A2a receptor): Adora2a<tm1Jfc>/Adora2a<tm1Jfc> PMID:20938208
- Ace2 (angiotensin converting enzyme 2): Ace2<em1Shyy>/Ace2<em1Shyy> PMID:29570986
- Cavin1 (caveolae associated 1): Cavin1<tm1Pfp>/Cavin1<tm1Pfp> PMID:24303100

Phenotype: pulmonary hypertension
sustained high pulmonary pressure at a level that is likely to result in disease and/or other pathological states
Identifier: MP:0003548
Parent terms: is a increased pulmonary artery pressure
